Anetoderma
Rattus norvegicus, Rat Genome Database disease ontology annotations

Benign DERMATOSIS caused by a loss of dermal ELASTIC TISSUE resulting in localized sac-like areas of flaccid skin. It can be either primary (idiopathic) or secondary to other skin conditions, PENICILLAMINE use, or premature birth.

Identifier: DOID:9006392
Synonyms: Anetodermas; Primary Anetoderma; Primary Anetodermas; Secondary Anetoderma; Secondary Anetodermas
Parent terms: is a connective tissue disease; is a Skin Abnormalities
Evidence codes: ISO sequence orthology

Genes annotated directly (2):
- Eln (elastin): ISO PMID:6736354
- Tgfb1 (transforming growth factor, beta 1): ISO PMID:9274625
